Gene list: GOBP_NEGATIVE_REGULATION_OF_LIPID_METABOLIC_PROCESS
Species: Mus musculus
Database: MSigDB 2026.2.Mm, GO biological process
Description: negative regulation of lipid metabolic process
Exact source: GO:0045833

Members (123):
Abca2, Acacb, Acadl, Acadvl, Adora1, Adra2a, Akt1, Alk, Angptl4, Apoa2, Apobec1, Apoc1, Apoc2, Apoc3, Apod, Apoe, Appl2, Asxl3, Atg7, Atp1a1, Bmp2, Bmp5, Brca1, Bscl2, Ccdc3,
Ccnc, Cdk8, Ceacam1, Ceacam2, Ch25h, Chlsn, Cidea, Cidec, Cnr1, Cop1, Crtc3, Cyp7a1, Dcaf5, Dgat2, Dkk3, Dkkl1, Endou, Erlin1, Erlin2, Esr1, Etfbkmt, Fancd2os, Fgf15, Fmc1, Fmo1,
Fmo2, Fmo4, Gfi1, Ggcx, Gimap3, Gimap5, Gper1, Gpld1, Hcar1, Hcar2, Hrh1, Idi2, Il1b, Ins1, Ins2, Insig1, Insig2, Kat2b, Kif12, Klhl25, Lpcat1, Lpin1, Malrd1, Marchf6, Mfsd2a,
Mir199a-2, Mir214, Mup1, Mup11, Mup2, Mup3, Mup4, Mup5, Ncor1, Nfkb1, Nr0b1, Nr1h4, Obp2a, Ormdl1, Ormdl2, Ormdl3, Pak4, Pde3b, Pde8b, Pdgfa, Pdgfb, Pibf1, Pik3cg, Plin1, Plin5,
Ppp1ca, Prkaa1, Prmt3, Prox1, Rest, Serpina12, Sik1, Sirt1, Sirt2, Sirt4, Slc22a13, Snai1, Snai2, Sorl1, Sox9, Sphk1, Srebf1, Tmx1, Tnf, Trib3, Ubr4, Wdtc1, Wnt4
